Organism: Homo sapiens
Source: DisGeNET, all sources
Class: Anatomical Abnormality

Score below 0.1, mostly text-mined (12):
VSX1, EN2, OTX2, PAX2, RPS19, CCL2, TFAP2A, ARHGEF18, TMEM98, OVOL2, CDH23, ARL13B

Disease: Retinal defect
UMLS: C0154823
